Organism: Caenorhabditis elegans
Source: WormEnrichr library GO Molecular Function 2018
Set type: genes annotated to a Gene Ontology molecular function

Genes (38):
rbg-1, tbc-16, tbc-11, tbc-14, cccp-1, ehbp-1, tbc-3, tbc-6, tbc-9, rbg-3, rme-6, rund-1, tbck-1, lgl-1, tbc-12, tbc-13, cnt-1, tbc-10, eat-17, tbc-17, unc-10, tbc-8, M01F1.9, lin-10, ggtb-1,
tom-1, gop-1, Y25C1A.7, R06F6.8, ric-19, tbc-18, tbc-19, tir-1, rme-4, tbc-20, tbc-2, rfip-1, vps-52

Gene list: Rab GTPase binding (GO:0017137)
